# increased fluid intake

Organism: Mus musculus
Source: Mouse Genome Informatics, Mammalian Phenotype annotations of single-gene genotypes

increase in the total amount of fluid taken in over time when compared to the normal state

Genes whose perturbation gives this phenotype (60):
- Ace (angiotensin I converting enzyme): Ace<tm9Keb>/Ace<tm9Keb> PMID:21115616
- Adcy6 (adenylate cyclase 6): Adcy6<tm1Yich>/Adcy6<tm1Yich> PMID:20466003; Adcy6<tm2Yich>/Adcy6<tm2Yich> PMID:20466003
- Agpat2 (1-acylglycerol-3-phosphate O-acyltransferase 2): Agpat2<tm1Garg>/Agpat2<tm1Garg> PMID:19187773
- Agt (angiotensinogen): Agt<tm1Ii>/Agt<tm1Ii> PMID:9507206
- Agtr1a (angiotensin II receptor, type 1a): Agtr1a<tm1Afu>/Agtr1a<tm1Afu> PMID:12388241
- Agtr2 (angiotensin II receptor, type 2): Agtr2<tm1Gsb>/Y PMID:12388241
- Alkal2 (ALK and LTK ligand 2): Alkal2<tm1Schl>/Alkal2<tm1Schl> PMID:35412887
- Apoe (apolipoprotein E): Apoe<tm1Unc>/Apoe<tm1Unc> PMID:10684907
- Aprt (adenine phosphoribosyl transferase): Aprt<tm1Jat>/Aprt<tm1Jat> PMID:9689017
- Avp (arginine vasopressin): Avp<tm1Hari>/Avp<+> PMID:19297548; Avp<tm1Lja>/Avp<+> PMID:14660745
- Bscl2 (BSCL2 lipid droplet biogenesis associated, seipin): Bscl2<tm1b(EUCOMM)Hmgu>/Bscl2<tm1b(EUCOMM)Hmgu>
- Cckbr (cholecystokinin B receptor): Cckbr<tm1Tom>/Cckbr<tm1Tom> PMID:16857893
- Ccl2 (C-C motif chemokine ligand 2): Ccl2<tm1Rol>/Ccl2<tm1Rol> PMID:16105698
- Ccl3 (C-C motif chemokine ligand 3): Ccl3<tm1Unc>/Ccl3<tm1Unc> PMID:16105698
- Ccr2 (C-C motif chemokine receptor 2): Ccr2<tm1Mae>/Ccr2<tm1Mae> PMID:16105698
- Ccr5 (C-C motif chemokine receptor 5): Ccr5<tm1Kuz>/Ccr5<tm1Kuz> PMID:16105698
- Chrm3 (cholinergic receptor, muscarinic 3, cardiac): Chrm3<tm1Mmt>/Chrm3<tm1Mmt> PMID:15146045
- Col4a4 (collagen, type IV, alpha 4): Col4a4<m1H>/Col4a4<m1H> PMID:31892712
- Ctsa (cathepsin A): Ctsa<tm1.1Avps>/Ctsa<tm1.1Avps> PMID:18391110
- Dbnl (drebrin-like): Dbnl<tm1b(KOMP)Wtsi>/Dbnl<tm1b(KOMP)Wtsi>
- Drd2 (dopamine receptor D2): Drd2<tm1Schm>/Drd2<tm1Schm> PMID:16525059
- Elapor1 (endosome-lysosome associated apoptosis and autophagy regulator 1): Elapor1<tm1b(EUCOMM)Hmgu>/Elapor1<+>
- Epm2a (epilepsy, progressive myoclonic epilepsy, type 2 gene alpha): Epm2a<tm1Kzy>/Epm2a<tm1Kzy> PMID:21493628
- Fxyd4 (FXYD domain-containing ion transport regulator 4): Fxyd4<tm1Grt>/Fxyd4<tm1Grt> PMID:12167609
- Gdf15 (growth differentiation factor 15): Gdf15<tm1Sjl>/Gdf15<tm1Sjl> PMID:23986522
- Gfra2 (glial cell line derived neurotrophic factor family receptor alpha 2): Gfra2<tm1Msa>/Gfra2<tm1Msa> PMID:12952919
- Gm26330 (predicted gene, 26330): Gm26330<em1Liuq>/Gm26330<em1Liuq> PMID:37329887
- Grn (granulin): Grn<tm1.1Aidi>/Grn<tm1.1Aidi> PMID:30271659
- Hif1an (hypoxia-inducible factor 1, alpha subunit inhibitor): Hif1an<tm1.2Rsjo>/Hif1an<tm1.2Rsjo> PMID:20399150
- Htr1b (5-hydroxytryptamine (serotonin) receptor 1B): Htr1b<tm1Rhn>/Htr1b<tm1Rhn> PMID:11790410
- Ins2 (insulin II): Ins2<Akita>/Ins2<+> PMID:17334640
- Itpr3 (inositol 1,4,5-triphosphate receptor 3): Itpr3<tf>/Itpr3<tf> PMID:23859941; Itpr3<tm1(NCOM)Mfgc>/Itpr3<tm1(NCOM)Mfgc> PMID:23859941
- Mapt (microtubule-associated protein tau): Mapt<tm1b(EUCOMM)Hmgu>/Mapt<tm1b(EUCOMM)Hmgu>
- Mark4 (MAP/microtubule affinity regulating kinase 4): Mark4<Gt(XG191)Byg>/Mark4<Gt(XG191)Byg> PMID:22992738
- Mchr1 (melanin-concentrating hormone receptor 1): Mchr1<tm1Sqn>/Mchr1<tm1Sqn> PMID:11867747
- Mtss1 (MTSS I-BAR domain containing 1): Mtss1<tm1Pla>/Mtss1<tm1Pla> PMID:21406566
- Myo7a (myosin VIIA): Myo7a<sh1>/Myo7a<sh1>
- Nedd4l (neural precursor cell expressed, developmentally down-regulated gene 4-like): Nedd4l<tm1.2Blyg>/Nedd4l<tm1.2Blyg> PMID:18524855
- Npy2r (neuropeptide Y receptor Y2): Npy2r<tm1.1Hhz>/Npy2r<tm1.1Hhz> PMID:16364461; Npy2r<tm1Pern>/Npy2r<tm1Pern> PMID:15203244
- Npy4r (neuropeptide Y receptor Y4): Npy4r<tm1.1Hhz>/Npy4r<tm1.1Hhz> PMID:16364461
- Nr1h4 (nuclear receptor subfamily 1, group H, member 4): Nr1h4<tm1.1Mbj>/Nr1h4<tm1.1Mbj> PMID:23700488
- Pparg (peroxisome proliferator activated receptor gamma): Pparg<tm1.1Auw>/Pparg<tm1.1Auw> PMID:19117549
- Scd1 (stearoyl-Coenzyme A desaturase 1): Scd1<ab-2J>/Scd1<ab-2J> PMID:10854228
- Scube3 (signal peptide, CUB domain, EGF-like 3): Scube3<m1Mhda>/Scube3<m1Mhda> PMID:27815347
- Slc14a1 (solute carrier family 14 (urea transporter), member 1): Slc14a1<tm1Ask>/Slc14a1<tm1Ask> PMID:21849488
- Slc14a2 (solute carrier family 14 (urea transporter), member 2): Slc14a2<tm1Raf>/Slc14a2<tm1Raf> PMID:15829709
- Slc16a10 (solute carrier family 16 (monocarboxylic acid transporters), member 10): Slc16a10<m1Ingm>/Slc16a10<m1Ingm> PMID:23045339
- Slc5a2 (solute carrier family 5 (sodium/glucose cotransporter), member 2): Slc5a2<tm1Lex>/Slc5a2<tm1Lex> PMID:20616166
- Synm (synemin, intermediate filament protein): Synm<tm1.1Ics>/Synm<tm1.1Ics> PMID:25179606
- Taok2 (TAO kinase 2): Taok2<tm1.2Dkap>/Taok2<tm1.2Dkap> PMID:22883308
- Tgfb1 (transforming growth factor, beta 1): Tgfb1<tm1Mki>/Tgfb1<tm1Mki> PMID:23503843
- tmgc50: tmgc50/tmgc50
- Ube2j1 (ubiquitin-conjugating enzyme E2J 1): Ube2j1<tm1.1(NCOM)Mfgc>/Ube2j1<tm1.1(NCOM)Mfgc>
- Umod (uromodulin): Umod<tm1Kuma>/Umod<tm1Kuma> PMID:24324041; Umod<Urehd1>/Umod<+> PMID:17264314
- Unc5c (unc-5 netrin receptor C): Unc5c<rcmTg(Tert)5Hwl>/Unc5c<rcmTg(Tert)5Hwl> PMID:14562603
- Unc79 (unc-79 homolog): Unc79<Lwt>/Unc79<+> PMID:20714347
- urehr1: urehr1/urehr1 PMID:17264314
- Vamp8 (vesicle-associated membrane protein 8): Vamp8<tm1.1Hong>/Vamp8<tm1.1Hong> PMID:19841070
- Vdr (vitamin D (1,25-dihydroxyvitamin D3) receptor): Vdr<tm1Mbd>/Vdr<tm1Mbd> PMID:12122115
- Wnt10a (WNT family member 10A): Wnt10a<tm1.1Smr>/Wnt10a<tm1.1Smr> PMID:28589954

Further genes annotated to more specific terms (43):
- Slc6a1 (solute carrier family 6 (neurotransmitter transporter, GABA), member 1)
- Nos1 (nitric oxide synthase 1, neuronal)
- Faah (fatty acid amide hydrolase)
- Sirt1 (sirtuin 1)
- tmgc7
- Npr3 (natriuretic peptide receptor 3)
- Cldn17 (claudin 17)
- Slc29a1 (solute carrier family 29 (nucleoside transporters), member 1)
- Manf (mesencephalic astrocyte-derived neurotrophic factor)
- Hprt1 (hypoxanthine phosphoribosyltransferase 1)
- Pdss2 (prenyl (solanesyl) diphosphate synthase, subunit 2)
- Sctr (secretin receptor)
- Pomc (pro-opiomelanocortin-alpha)
- Uox (urate oxidase)
- Avpr2 (arginine vasopressin receptor 2)
- Cdk4 (cyclin dependent kinase 4)
- Slc12a1 (solute carrier family 12, member 1)
- Cln3 (CLN3 lysosomal/endosomal transmembrane protein, battenin)
- Akr1b1 (aldo-keto reductase family 1 member B)
- tmgc49
- Alk (anaplastic lymphoma kinase)
- Trpv5 (transient receptor potential cation channel, subfamily V, member 5)
- Slc2a9 (solute carrier family 2 (facilitated glucose transporter), member 9)
- Npy1r (neuropeptide Y receptor Y1)
- Lclat1 (lysocardiolipin acyltransferase 1)
- Psap (prosaposin)
- Kcnj1 (potassium inwardly-rectifying channel, subfamily J, member 1)
- Aqp3 (aquaporin 3)
- Irs2 (insulin receptor substrate 2)
- Trpv1 (transient receptor potential cation channel, subfamily V, member 1)
- Glis2 (GLIS family zinc finger 2)
- Grin1 (glutamate receptor, ionotropic, NMDA1 (zeta 1))
- Atp6v0a4 (ATPase, H+ transporting, lysosomal V0 subunit A4)
- Ren1 (renin 1 structural)
- Scarb2 (scavenger receptor class B, member 2)
- Cep290 (centrosomal protein 290)
- Lepr (leptin receptor)
- Fgf10 (fibroblast growth factor 10)
- nmf253
- Eps8 (EGFR pathway substrate 8)
- Cd63 (CD63 antigen)
- Afmid (arylformamidase)
- Aqp2 (aquaporin 2)

Identifier: MP:0011941
Parent terms: is a abnormal fluid intake
Child terms with annotated genes: polydipsia (37); increased alcohol consumption (17)
